# PMC7041704-JEM 20180649 TableS1.xlsx-IL10 Repressed LPS induced-Unnamed 6 IRF6

Organism: Homo sapiens
Source: Enrichr library Rummagene transcription factors
Set type: gene sets mined from supplementary tables of open-access papers
Resource: https://rummagene.com/

Genes (72):
MBLAC2, SAMD1, CLDN7, TRIM9, TNFRSF10D, FCGR1BP, ZNF395, ATG9B, BMF, DDX41, PRSS53, GYS1, PPFIA4, HHEX, SRA1, HMOX1, TLR7, PITPNC1, HSD11B1, AFMID, ELOVL4, ADRB2, GPATCH11, MAP3K1, TNFRSF10A,
GPR146, ENO2, CHCHD7, CACNB4, MARCHF2, UAP1L1, MAML3, IL21R, CRYBB1, CDKN1B, TNFRSF10C, FCGR1A, KCNC3, PLB1, ADGRE2, TNFRSF10B, ACP3, SAP30, ANO7, APLN, MYO7A, DACT3, TMEM163, MARCHF1, ADGRE5,
CD36, TESC, LYVE1, SLC16A7, SH2B2, ENPP2, PYGL, MAF, CTSC, CEP85L, SMPDL3A, FANCE, PDXP, ASPNAT, MPI, ARG2, RIMKLA, ANKZF1, PIK3R6, FGF11, PFKFB4, STC1

Study: PMC7041704
